# neurofilament bundle assembly

Organism: Sus scrofa
Source: Gene Ontology annotations
Aspect: biological process
Evidence codes: IBA biological aspect of ancestor; IEA electronic annotation; ISS sequence or structural similarity

The assembly of neurofilaments into bundles, in which the filaments are longitudinally oriented, with numerous crossbridges between them. Neurofilament bundles may be cross-linked to each other, to membrane-bounded organelles or other cytoskeletal structures such as microtubules.

Genes annotated directly (2):
- NEFL (neurofilament light chain): involved in, IBA; IEA; ISS
- NEFM (neurofilament medium chain): involved in, IBA

Identifier: GO:0033693
Synonyms: NF bundle assembly
Parent terms: is a intermediate filament bundle assembly
